Organism: Homo sapiens
Source: Harmonizome dataset GeneSigDB Published Gene Signatures
Set type: PubMedID
Association: gene-PubMedID associations by PubMedID of publication reporting gene signature
Measurement: association by data aggregation

Genes (9):
CCR1, CCR2, CCR5, CLEC2B, CRIM1, CXCR6, GZMK, KLRC2, SPTBN1

Set: 15741219-Table2
Study: PMID:15741219
Link: http://genesigdb.org/genesigdb/signaturedetail.jsp?signatureId=15741219-Table2
